Organism: Homo sapiens
Source: Harmonizome dataset LINCS KinomeScan Kinase Inhibitor Targets
Set type: small molecule
Association: kinase-small molecule associations by percent inhibition of kinase by small molecule
Measurement: chemical bioactivity

Genes (31):
CSF1R, RAF1, MUSK, RET, MKNK2, CDKL2, FLT3, CDKL3, HIPK3, NTRK3, AURKB, TAOK3, MAPK15, CDK8, TAOK2, MKNK1, EPHB6, EPHA8, TIE1, CDK7, MAP3K20, HIPK2, FGFR1, LCK, EPHA3,
MERTK, FRK, MAP4K5, AXL, CDK14, EPHA6

Gene list: Sorafenib
